Compound: lurasidone
Species: Homo sapiens
Database: Probes & Drugs

Targets (26):
- KCNH2 (potassium voltage-gated channel subfamily H member 2): biochemical pActivity 6.28
- SLC18A2 (solute carrier family 18 member A2): biochemical pActivity 7.16
- SCN5A (sodium voltage-gated channel alpha subunit 5): cellular pActivity 4.39
- HRH1 (histamine receptor H1): biochemical pActivity 5.06
- ADORA3 (adenosine A3 receptor): biochemical pActivity 5.1
- DRD1 (dopamine receptor D1): biochemical pActivity 5.9; cellular pActivity 5.51
- HTR1A (5-hydroxytryptamine receptor 1A): antagonist, partial agonist; biochemical pActivity 7.55; cellular pActivity 7.68
- HTR2A (5-hydroxytryptamine receptor 2A): antagonist; biochemical pActivity 8.7; cellular pActivity 7.64; drug target
- CCKAR (cholecystokinin A receptor): biochemical pActivity 4.92
- TBXA2R (thromboxane A2 receptor): cellular pActivity 4.64
- DRD2 (dopamine receptor D2): antagonist; biochemical pActivity 7.75; cellular pActivity 8.77
- HTR2C (5-hydroxytryptamine receptor 2C): biochemical pActivity 4.6
- CHRM2 (cholinergic receptor muscarinic 2): biochemical pActivity 5.45; cellular pActivity 5.68
- ADRA2A (adrenoceptor alpha 2A): antagonist; biochemical pActivity 7.05; cellular pActivity 6.3
- HTR2B (5-hydroxytryptamine receptor 2B): cellular pActivity 7.15
- SLC6A3 (solute carrier family 6 member 3): biochemical pActivity 5.08
- ADRA2C (adrenoceptor alpha 2C): antagonist; biochemical pActivity 7.65
- ABCB11 (ATP binding cassette subfamily B member 11): biochemical pActivity 4.89
- DRD3 (dopamine receptor D3): biochemical pActivity 7.38
- ACHE (acetylcholinesterase (Yt blood group)): biochemical pActivity 5.89
- HTR7 (5-hydroxytryptamine receptor 7): antagonist; biochemical pActivity 9.31; cellular pActivity 9.3
- PDE4A (phosphodiesterase 4A): biochemical pActivity 4.65
- ADRA1A (adrenoceptor alpha 1A): cellular pActivity 7.0
- AR (androgen receptor): biochemical pActivity 5.24
- ADRA2B (adrenoceptor alpha 2B): biochemical pActivity 6.64
- SLC6A2 (solute carrier family 6 member 2): biochemical pActivity 4.62
